Kinase: IRAK3 (interleukin 1 receptor associated kinase 3)
Species: Homo sapiens
Database: KEA3, BioGRID 2021 library
Content: binding partners from BioGRID

Interacting proteins (20):
- ADH1B (alcohol dehydrogenase 1B (class I), beta polypeptide)
- ATP6V0B (ATPase H+ transporting V0 subunit b)
- CD14 (CD14 molecule)
- CDCA5 (cell division cycle associated 5)
- COPB1 (coat protein complex I subunit beta 1)
- ECM1 (extracellular matrix protein 1)
- FOLR1 (folate receptor alpha)
- HOXB7 (homeobox B7)
- HSP90AA1 (heat shock protein 90 alpha family class A member 1)
- IRAK1 (interleukin 1 receptor associated kinase 1)
- IRAK2 (interleukin 1 receptor associated kinase 2)
- IRAK4 (interleukin 1 receptor associated kinase 4)
- KRT18 (keratin 18)
- KRT8 (keratin 8)
- LDB1 (LIM domain binding 1)
- MYD88 (MYD88 innate immune signal transduction adaptor)
- NONO (non-POU domain containing octamer binding)
- NSA2 (NSA2 ribosome biogenesis factor)
- NTRK3 (neurotrophic receptor tyrosine kinase 3)
- TRAF6 (TNF receptor associated factor 6)
